Organism: Homo sapiens
Source: Orphanet rare diseases and associated genes

Associated genes (1):
- CNTNAP2 (contactin associated protein 2): disease-causing germline mutation(s), PMID:16571880

Disease: CNTNAP2-related developmental and epileptic encephalopathy
A rare, genetic, syndromic neurodevelopmental disorder characterized by moderate to mostly severe intellectual disability, speech impairment with normal or mildly delayed motor development and early-onset seizures often accompanied by developmental regression. Autistic behavior and stereotypic movements are common.
Identifier: ORPHA:163681
Parent terms: is a Neonatal/infantile-onset epilepsy syndrome; is a Rare syndromic intellectual disability without multiple congenital anomalies/dysmorphic syndrome
